Organism: Mus musculus
Source: Gene Ontology annotations
Aspect: biological process
Evidence codes: IEA electronic annotation; ISO sequence orthology

Genes annotated directly (3):
- App (amyloid beta precursor protein): involved in, ISO
- Psen1 (presenilin 1): involved in, IEA; ISO
- Usp8 (ubiquitin specific peptidase 8): involved in, IEA; ISO

GO term: positive regulation of amyloid fibril formation
Any process that activates or increases the frequency, rate or extent of amyloid fibril formation.
Identifier: GO:1905908
Synonyms: up regulation of amyloid fibril formation; up-regulation of amyloid fibril formation; upregulation of amyloid fibril formation
Parent terms: is a positive regulation of protein metabolic process; is a positive regulation of supramolecular fiber organization; is a regulation of amyloid fibril formation
Regulates: positively regulates amyloid fibril formation
